protein serine/threonine kinase activity
Arabidopsis thaliana, Gene Ontology annotations

Catalysis of the reactions: ATP + protein serine = ADP + protein serine phosphate, and ATP + protein threonine = ADP + protein threonine phosphate.

Identifier: GO:0004674
Parent terms: is a protein kinase activity
Child terms with annotated genes: transmembrane receptor protein serine/threonine kinase activity (61); calcium/calmodulin-dependent protein kinase activity (47); cyclic nucleotide-dependent protein kinase activity (1); cyclin-dependent protein serine/threonine kinase activity (19); eukaryotic translation initiation factor 2alpha kinase activity (1); diacylglycerol-dependent serine/threonine kinase activity (1); MAP kinase activity (24); MAP kinase kinase kinase activity (15); pyruvate dehydrogenase (acetyl-transferring) kinase activity (1); RNA polymerase II CTD heptapeptide repeat kinase activity (28); calcium-dependent protein serine/threonine kinase activity (47); histone H3S10 kinase activity (3); histone H3T11 kinase activity (4); histone H3S28 kinase activity (1); histone H3T3 kinase activity (2)
Aspect: molecular function
Evidence codes: EXP inferred from experiment; HDA high-throughput direct assay; IBA biological aspect of ancestor; IDA direct assay; IEA electronic annotation; IMP mutant phenotype; ISS sequence or structural similarity; TAS traceable author statement

Genes annotated directly (166):
- AT5G18910: enables, HDA PMID:21477822; IEA
- AT1G06700: enables, IDA PMID:35388459
- MAPKKK5: enables, HDA PMID:21477822
- AT5G47070: enables, IDA PMID:29871986; IEA; IBA
- CDKB1;1: enables, IDA PMID:34999895; IBA
- BAK1 (BRI1-associated receptor kinase): enables, IDA PMID:12150929; IEA
- PBS1: enables, IEA; ISS PMID:11359614
- AT3G17850: enables, HDA PMID:21477822; IEA; IBA
- NP1: enables, HDA PMID:21477822
- APK1A: enables, IDA PMID:1450380; IEA; IBA
- AT4G02630: enables, HDA PMID:21477822; IEA
- AT5G09890: enables, IDA PMID:34320276; IEA; IBA
- SNF4: enables, HDA PMID:21477822
- ARR4: enables, HDA PMID:21477822
- AT4G13000 (AGC (cAMP-dependent, cGMP-dependent and protein kinase C) kinase family protein): enables, HDA PMID:21477822; IEA; IBA
- AT4G05150: enables, HDA PMID:21477822
- AT3G23750: enables, IDA PMID:32015349; IEA
- AT2G40120: enables, HDA PMID:21477822; IEA; IBA
- ckl3: enables, IDA PMID:23897926; IEA; IBA
- SARK: enables, IDA PMID:22034630; IEA
- AME3 (Protein kinase superfamily protein): enables, HDA PMID:21477822; IBA
- WAG1: enables, IEA; IBA; ISS PMID:16460509
- NIK3 (NSP-interacting kinase 3): enables, IDA PMID:34651321; IEA
- AT3G20200: enables, HDA PMID:21477822; IEA
- CRK2: enables, HDA PMID:21477822; IBA
- AT2G23950: enables, IDA PMID:34651321; IEA
- AT1G01540: enables, HDA PMID:21477822; IEA
- GRIK1: enables, IDA PMID:20164192; IEA; IBA
- CDPK2: enables, HDA PMID:21477822; IEA
- SOBIR1: enables, IDA PMID:20081191; TAS PMID:23716655; EXP PMID:24259685; IEA; 1 more
- AT2G24360: enables, IDA PMID:29348626; IEA
- PK1: enables, IDA PMID:8021267; IEA; IBA
- AT1G03920: enables, IDA PMID:34320276; IEA; IBA
- ATSK12: enables, HDA PMID:21477822; IEA; IBA; ISS PMID:9611268
- CIPK20: enables, TAS PMID:12198122; IEA; IBA
- AT3G62220 (Protein kinase superfamily protein): enables, IDA PMID:35388459; IEA
- FYPP3 (flower-specific, phytochrome-associated protein phosphatase 3): enables, ISS PMID:12468726
- PIRL3: enables, HDA PMID:21477822
- ETR2: enables, TAS PMID:15703053; IEA
- FC2: enables, HDA PMID:21477822; IBA
- AT2G31800: enables, HDA PMID:21477822; IEA
- MKK9: enables, HDA PMID:21477822; IBA
- AT1G68330: enables, HDA PMID:21477822
- RKF1: enables, IDA PMID:9687063; IEA; IBA
- CKL6 (casein kinase I-like 6): enables, IDA PMID:16126836; HDA PMID:21477822; IEA; IBA
- AT4G32250: enables, IDA PMID:28283569; IEA; IBA
- CRLK1: enables, IDA PMID:20026608; IDA PMID:23857079; IEA
- SIP4 (SOS3-interacting protein 4): enables, IDA PMID:25858916; IEA; IBA
- AT5G35580: enables, IDA PMID:26432875; IEA; IBA
- AT1G56720: enables, HDA PMID:21477822; IEA
- PPK1: enables, HDA PMID:21477822; IBA
- NP3: enables, HDA PMID:21477822
- AT4G13160: enables, HDA PMID:21477822
- ERS2: enables, TAS PMID:15703053; IEA
- YAK1: enables, IDA PMID:26452715; IBA
- BIN2: enables, HDA PMID:21477822; IDA PMID:24771765; IEA; IBA
- STY46: enables, IDA PMID:17090544; IEA; IBA
- PID: enables, IDA PMID:10693763; IEA; IBA; ISS PMID:11641228
- PPCK1: enables, IDA PMID:10571893; IEA
- ZIGA4: enables, HDA PMID:21477822
- AT1G51850: enables, IDA PMID:32327536; IEA; IBA
- AT3G23310: enables, IDA PMID:34320276; IEA; IBA
- ckl4: enables, HDA PMID:21477822; IDA PMID:23897926; IEA; IBA
- AT4G16970: enables, HDA PMID:21477822; IEA
- AT1G48210: enables, IDA PMID:35388459; IEA
- AT5G15080: enables, IDA PMID:31922267; IEA; IBA
- CKA1: enables, IDA PMID:21330376; IEA; IBA
- AT1G11440: enables, HDA PMID:21477822
- CPK6: enables, HDA PMID:21477822; IEA
- MAPKKK16: enables, HDA PMID:21477822; IEA
- PHOT1: enables, IMP PMID:29101334; IDA PMID:9831559; IEA; IBA
- PI4K GAMMA 4: enables, IDA PMID:17880284
- AT5G24430: enables, HDA PMID:21477822; IEA
- PSKR1: enables, IDA PMID:21504901; IEA; IBA
- CLV1: enables, IDA PMID:34651321; IDA PMID:9701578; IEA
- AT2G43850: enables, HDA PMID:21477822; IEA; IBA
- SK32: enables, HDA PMID:21477822; IEA; IBA
- RSH3: enables, IDA PMID:16973627; IEA; IBA
- AT3G13670: enables, IDA PMID:28492234; IEA; IBA
- CDKB2;2: enables, HDA PMID:21477822; IBA
- CKI1: enables, HDA PMID:21477822; IDA PMID:7480353; IEA; IBA
- CAK4: enables, TAS PMID:16024551
- STY8 (ACT-like protein tyrosine kinase family protein): enables, IDA PMID:17090544; IDA PMID:21799034; IEA; IBA
- IRE: enables, TAS PMID:12000677; IEA; IBA
- AT4G03260: enables, HDA PMID:21477822
- STN7: enables, IMP PMID:26941194; IEA; IBA
- AT3G01490: enables, IMP PMID:29101334; IEA; IBA
- CIPK8: enables, HDA PMID:21477822; IEA; IBA
- TMK1 (transmembrane kinase 1): enables, IDA PMID:41043433; IEA
- AT1G67580 (Protein kinase superfamily protein): enables, IDA PMID:34999895; IEA; IBA
- HLECRK: enables, IDA PMID:8637009; IEA
- MAPKKK14: enables, HDA PMID:21477822; IEA
- AT4G10010: enables, HDA PMID:21477822; IEA
- CPK28: enables, IDA PMID:25525792; IEA
- PTI1-4: enables, IMP PMID:35388459; IEA
- AT3G61160 (Protein kinase superfamily protein): enables, HDA PMID:21477822; IEA; IBA
- CTR1: enables, IDA PMID:12535337; HDA PMID:21477822; IEA; IBA
- AT3G59110: enables, HDA PMID:21477822; IEA
- WNK1: enables, IEA; IBA; ISS PMID:12091722
- AT5G38210: enables, HDA PMID:21477822; IEA
- CRCK1: enables, IDA PMID:15292241; IEA
- AT5G50000: enables, IMP PMID:29101334; IEA; IBA
- RIPK: enables, IDA PMID:21320696; TAS PMID:23951354; IEA; IBA
- KIN10: enables, IDA PMID:19302419; IDA PMID:25736509; IEA; IBA
- ER: enables, IDA; IEA
- BAM1: enables, IDA PMID:34651321; IEA
- WNK4: enables, HDA PMID:21477822; IEA; IBA
- EIN4: enables, TAS PMID:15703053; IEA
- WAG2: enables, IEA; IBA; ISS PMID:16460509
- AT3G59350: enables, IDA PMID:35388459
- WAKL2: enables, HDA PMID:21477822; IEA
- BRI1: enables, IDA PMID:15935775; IEA; IBA
- MEKK1: enables, HDA PMID:21477822; IDA PMID:23857079
- GSK1: enables, HDA PMID:21477822; IEA; IBA
- PGLP2: enables, ISS PMID:8444349
- CKB4: enables, IMP PMID:16709199
- SD1-13: enables, IDA PMID:19071125; IEA; IBA
- CPK1: enables, HDA PMID:21477822; IEA
- LecRK-I.9 (Concanavalin A-like lectin protein kinase family protein): enables, IDA PMID:24436418; IEA
- PDK1 (3'-phosphoinositide-dependent protein kinase 1): enables, HDA PMID:21477822; IEA; IBA
- SK13: enables, HDA PMID:21477822; IEA; IBA
- AT5G65530: enables, HDA PMID:21477822; IEA
- TSL: enables, IDA PMID:9038200; IEA; IBA
- CERK1: enables, IDA PMID:18042724; IDA PMID:19951949; IEA; IBA
- CRK3: enables, IDA; IDA PMID:16472779; IBA; IEA
- MAPKKK18: enables, IDA PMID:26443375
- PRK2A: enables, IDA PMID:23024212; IEA; IBA
- SD1-29: enables, IDA PMID:31922267; IEA; ISS; IBA
- CAK1AT: enables, TAS PMID:16024551; IBA
- ALE2: enables, HDA PMID:21477822; IEA
- AT5G65600: enables, IDA PMID:32977056; IEA
- AT3G13690: enables, HDA PMID:21477822
- AT2G01210: enables, TAS PMID:24170858; IMP PMID:27014878; TAS PMID:28288096; IEA; 1 more
- STY17: enables, IDA PMID:17090544; IEA; IBA
- CDPK1: enables, HDA PMID:21477822; IEA
- CRK36: enables, IDA PMID:22225700; IEA; IBA
- PERK1: enables, HDA PMID:21477822; IEA
- PHOT2: enables, IDA PMID:11371609; IMP PMID:20139163; IEA; IBA
- CDKB1;2: enables, IBA; ISS PMID:11432958
- AT1G16670: enables, HDA PMID:21477822; IDA PMID:28344081; IEA; IBA
- AT2G41970: enables, IDA PMID:35388459
- AT3G45410: enables, IDA PMID:15067507; IEA
- HT1: enables, IDA PMID:16518390; IEA
- ATPK7: enables, IEA; IBA; ISS PMID:1446831
- CDPK6: enables, HDA PMID:21477822; IEA
- CIPK3: enables, IEA; IBA; ISS PMID:12566581
- SK 11 (shaggy-related kinase 11): enables, IEA; IBA; ISS PMID:9611268
- KIN11: enables, IDA PMID:25736509; IEA; IBA
- PPCK2: enables, IDA; IEA
- RK1 (receptor kinase 1): enables, IDA PMID:18552232; IDA PMID:8811866; IEA; IBA
- ARCK1: enables, IDA PMID:22225700; IEA; IBA
- BIK1: enables, IDA PMID:32846426; IEA; IBA
- SIK1 (Protein kinase superfamily protein): enables, IDA PMID:30212650; IEA
- AT3G17410: enables, IDA PMID:35388459; IEA
- MAPKKK17: enables, ISS
- CKB1: contributes to, IDA PMID:21330376
- CIPK23 (CBL-interacting protein kinase 23): enables, IDA PMID:16814720; IEA; IBA
- CPK17: enables, HDA PMID:21477822; IEA
- PRK3: enables, IDA PMID:23024212; IEA; IBA
- AT2G37050: enables, IDA PMID:34273177; IEA
- CPK13: enables, HDA PMID:21477822; IEA
- MPK17: enables, HDA PMID:21477822; IBA
- PSY1R: enables, IDA PMID:25267325; IEA; IBA
- PERK5 (Protein kinase superfamily protein): enables, HDA PMID:21477822; IEA
- PEPKR1: enables, HDA PMID:21477822; IEA
- AUR1: enables, IDA PMID:15722465; IEA

Genes annotated directly: enables, IEA; IBA (222):
ATMAP4K ALPHA1, AT3G46400, AT1G13350, CIPK5, WNK10, PRK1, SNRK2.5, AT5G01020, AT4G19110, AT2G25760, AT1G73450, AT3G47090, UCN, RHS16, AT4G17660, SNRK2.1, SK41, AGC1.5, AT1G79620, AT3G47110, AT1G48490, RKF2, FEI2, AT5G49470, WNK8,
AT3G53640, AT1G69990, AT2G14510, NAK, AT1G73460, ckl8, SRPK4, CIPK26, UCNL, SOS2, CIPK25, CIPK4, AT1G51860, IRE1A, SNRK2.9, PBL1, AT1G51805, AT2G19230, STN8, AT1G26970, AT3G01300, AT3G59830, SK42, AT3G11870, AT2G29000,
SIP3, AT2G37840, AT1G07560, RLK, CIPK22, AT3G10540, AT1G49100, AT5G56460, AT5G40030, CRK34, NEK1, AT1G67510, AT1G72540, AT2G17530, APK2A, AT3G15220, AT1G05700, FEI1, AT4G18950, CK1, NEK4, AT2G28990, IRE1-1, ckl12, AT3G46420,
AT1G06840, WNK3, AT2G24990, AT5G16900, AT1G69790, AT1G51890, AT2G28970, AT2G28940, AT5G39390, SKdZeta, AT3G22750, AT3G06620, MEE39, AT2G19400, AT5G57565, SNRK2.7, AT1G51810, AT1G51910, ADK1, AT2G04300, AT3G53930, AT2G36350, D6PKL1, CIPK7, RK3,
CKA3, ckl10, RK2, AT2G31010, PSKR2, SNRK2.10, AGC1.7, AT5G03320, CIPK2, TOR, CIPK12, EMS1, AT5G59650, AT2G44830, AT5G59670, AT5G63370, AT2G28960, VIK, D6PKL2, CST, SNRK2.3, AT5G58950, AT4G00960, AT3G28690, ATR,
AT3G46340, AT1G51830, CKL2, CIPK9, ARSK1, AT1G67890, WNK9, NEK2, PRK4, AT4G29450, AT1G73660, SNRK2.2, AT3G53590, CKL13, AT3G47570, S6K2, NEK3, CKA2, AT4G14780, WNK6, AT5G18190, CIPK19, AGC2-1, AT4G35500, ckl5,
AT5G55560, AT4G24480, AT2G23070, OST1, AT1G49180, AT1G30640, AT1G04210, AT2G07180, AT5G03640, AT3G21340, CIPK1, AT2G19210, AT4G20450, AT4G31250, AT2G16250, PID2, AT3G06640, AT1G67720, AT3G09830, AT1G70740, RHS6, AT5G37350, RPK1, AT1G51820, AT2G14440,
WNK2, SR1, AT2G24130, PK1B, AT4G28670, CIPK17, AT3G46370, WNK7, AT4G29990, APK2B, AT4G08800, AT3G61960, SNRK2-8, AT2G42640, AT3G03940, CIPK15, AT1G51870, SNRK2.4, AT2G23300, CIPK16, AT4G37250, CIPK21, SnRK1.3, CIPK13, AT1G68400,
SIP1, PRK5, NEK6, GRIK2, AT3G44850, CRCK2, AT1G18160, AT5G48740, Kin3, AT1G07550, AT1G61590, AT1G61475, D6PK, CIPK18, ckl7, KIPK, VPS15, AT5G59680, AT5G25440, AT5G59660, AT1G45160, WNK5

Genes annotated directly: enables, IBA (107):
- AT1G17790 (DNA-binding bromodomain-containing protein)
- MKK2 (MAP kinase kinase 2)
- AT3G03770 (Leucine-rich repeat protein kinase family protein)
- AT2G42290 (Leucine-rich repeat protein kinase family protein)
- CRK41 (cysteine-rich RLK (RECEPTOR-like protein kinase) 41)
- CRK42 (cysteine-rich RLK (RECEPTOR-like protein kinase) 42)
- CRK23 (cysteine-rich RLK (RECEPTOR-like protein kinase) 23)
- MPK4 (MAP kinase 4)
- AT3G46350 (LRR receptor-like Serine/Threonine-kinase)
- AT5G11410 (Protein kinase superfamily protein)
- AT3G50230 (Leucine-rich repeat protein kinase family protein)
- CRK12 (cysteine-rich RLK (RECEPTOR-like protein kinase) 12)
- AT1G66830 (Leucine-rich repeat protein kinase family protein)
- CRK4 (cysteine-rich RLK (RECEPTOR-like protein kinase) 4)
- GTE2 (global transcription factor group E2)
- GTE4 (global transcription factor group E4)
- CDC2 (cell division control 2)
- GTE7 (global transcription factor group E7)
- CRK37 (cysteine-rich RLK (RECEPTOR-like protein kinase) 37)
- AT1G24485 (ER protein carbohydrate-binding protein)
- MEK1 (MAP kinase/ ERK kinase 1)
- CRK20 (cysteine-rich RLK (RECEPTOR-like protein kinase) 20)
- AT3G19230 (Leucine-rich repeat (LRR) family protein)
- MPK2 (mitogen-activated protein kinase homolog 2)
- CRK40 (cysteine-rich RLK (RECEPTOR-like protein kinase) 40)
- AT5G40600 (bromodomain testis-specific protein)
- NEK5 (Serine/Threonine kinase catalytic domain protein)
- MPK5 (MAP kinase 5)
- BIR1 (BAK1-interacting receptor-like kinase 1)
- CRK26 (cysteine-rich RLK (RECEPTOR-like protein kinase) 26)
- MKK4 (mitogen-activated protein kinase kinase 4)
- CRK19 (cysteine-rich RLK (RECEPTOR-like protein kinase) 19)
- AT3G59510 (Leucine-rich repeat (LRR) family protein)
- MPK19 (MAP kinase 19)
- AT5G11400 (Protein kinase superfamily protein)
- CRK27 (cysteine-rich RLK (RECEPTOR-like protein kinase) 27)
- IMB1 (Transcription factor GTE6)
- MPK20 (MAP kinase 20)
- CRK18 (cysteine-rich RLK (RECEPTOR-like protein kinase) 18)
- CRK13 (cysteine-rich RLK (RECEPTOR-like protein kinase) 13)
- GTE6 (general transcription factor group E6)
- IOS1 (Leucine-rich repeat protein kinase family protein)
- MHK (Protein kinase superfamily protein)
- AT1G72460 (Leucine-rich repeat protein kinase family protein)
- MKK7 (MAP kinase kinase 7)
- GTE3 (global transcription factor group E3)
- CRK14 (cysteine-rich RECEPTOR-like kinase)
- AT2G36570 (Leucine-rich repeat protein kinase family protein)
- AT3G05990 (Leucine-rich repeat (LRR) family protein)
- CRK22 (cysteine-rich RLK (RECEPTOR-like protein kinase) 22)
- CRK7 (cysteine-rich RLK (RECEPTOR-like protein kinase) 7)
- AT5G43020 (Leucine-rich repeat protein kinase family protein)
- EMB1290 (cysteine-rich receptor-like protein kinase 17)
- CDKB2;1 (cyclin-dependent kinase B2;1)
- CRK25 (cysteine-rich RLK (RECEPTOR-like protein kinase) 25)
- At3g63330
- CRK10 (cysteine-rich RLK (RECEPTOR-like protein kinase) 10)
- MPK10 (MAP kinase 10)
- MPK14 (mitogen-activated protein kinase 14)
- CRK16 (cysteine-rich RLK (RECEPTOR-like protein kinase) 16)
- MPK11 (MAP kinase 11)
- AT3G46260 (kinase-like protein)
- CRK30 (cysteine-rich RLK (RECEPTOR-like protein kinase) 30)
- MPK18 (mitogen-activated protein kinase 18)
- AT1G25570 (Di-glucose binding protein with Leucine-rich repeat domain-containing protein)
- CRK38 (cysteine-rich RLK (RECEPTOR-like protein kinase) 38)
- ATMPK8 (Protein kinase superfamily protein)
- AT3G46240 (ER protein carbohydrate-binding protein)
- MPK7 (MAP kinase 7)
- AT1G25320 (Leucine-rich repeat protein kinase family protein)
- AT3G46270 (receptor protein kinase-like protein)
- MPK15 (MAP kinase 15)
- MPK16 (mitogen-activated protein kinase 16)
- FC1
- CRK15 (cysteine-rich RECEPTOR-like kinase)
- TMKL1 (transmembrane kinase-like 1)
- ATSIK (Protein kinase superfamily protein)
- MKK8 (MAP kinase kinase 8)
- MPK3 (mitogen-activated protein kinase 3)
- MPK12 (mitogen-activated protein kinase 12)
- CRK31 (cysteine-rich RLK (RECEPTOR-like protein kinase) 31)
- MPK6 (MAP kinase 6)
- MKK5 (MAP kinase kinase 5)
- CRK21 (cysteine-rich RLK (RECEPTOR-like protein kinase) 21)
- MPK1 (mitogen-activated protein kinase 1)
- MKK10 (MAP kinase kinase 10)
- CRK6 (cysteine-rich RLK (RECEPTOR-like protein kinase) 6)
- MPK9 (MAP kinase 9)
- AT3G57830 (Leucine-rich repeat protein kinase family protein)
- CRK11 (cysteine-rich RLK (RECEPTOR-like protein kinase) 11)
- CRK32 (cysteine-rich RLK (RECEPTOR-like protein kinase) 32)
- FRK1 (FLG22-induced receptor-like kinase 1)
- CRK33 (cysteine-rich RLK (RECEPTOR-like protein kinase) 33)
- CRK5 (cysteine-rich RLK (RECEPTOR-like protein kinase) 5)
- Nek7 (NIMA-related kinase 7)
- ATMPK13 (Protein kinase superfamily protein)
- CRK39 (cysteine-rich RLK (RECEPTOR-like protein kinase) 39)
- CRK24 (cysteine-rich RLK (RECEPTOR-like protein kinase) 24)
- CRK29 (cysteine-rich RLK (RECEPTOR-like protein kinase) 29)
- CRK8 (cysteine-rich RECEPTOR-like kinase)
- LYK3 (protein kinase family protein / peptidoglycan-binding LysM domain-containing protein)
- RLP4 (receptor like protein 4)
- AT1G60630 (Leucine-rich repeat protein kinase family protein)
- CRK28 (cysteine-rich RLK (RECEPTOR-like protein kinase) 28)
- PRK6 (Leucine-rich repeat protein kinase family protein)
- AT5G67200 (Leucine-rich repeat protein kinase family protein)
- MKK6 (MAP kinase kinase 6)

Genes annotated directly: enables, IEA (383):
ACDO1, ANX1, ANX2, AP4.3A, ASG5, AT1G03740, AT1G04700, AT1G07460, AT1G07650, AT1G07870, AT1G08120, AT1G08590, AT1G09440, AT1G10380, AT1G11050, AT1G12460, AT1G14390, AT1G15530, AT1G16260, AT1G16270, AT1G16760, AT1G17230, AT1G17540, AT1G17910, AT1G18390,
AT1G19390, AT1G21590, AT1G24030, AT1G24650, AT1G25390, AT1G28390, AT1G29720, AT1G29730, AT1G29740, AT1G33260, AT1G33770, AT1G34110, AT1G35710, AT1G48220, AT1G49580, AT1G49730, AT1G51790, AT1G52540, AT1G53050, AT1G53420, AT1G53430, AT1G53440, AT1G54610, AT1G56120, AT1G56130,
AT1G56140, AT1G56145, AT1G57700, AT1G61860, AT1G62950, AT1G63430, AT1G66460, AT1G66880, AT1G66910, AT1G66920, AT1G66930, AT1G66940, AT1G67000, AT1G67025, AT1G69730, AT1G69910, AT1G70110, AT1G70130, AT1G70250, AT1G70450, AT1G71530, AT1G72760, AT1G74330, AT1G74360, AT1G74490,
AT1G76360, AT1G76370, AT1G77280, AT1G78530, AT1G78940, AT1G79570, AT1G79600, AT1G80640, AT1G80870, AT2G01820, AT2G02780, AT2G05060, AT2G07020, AT2G17160, AT2G17170, AT2G18890, AT2G20470, AT2G20635, AT2G24230, AT2G24370, AT2G25220, AT2G25790, AT2G28590, AT2G30940, AT2G32850,
AT2G33170, AT2G34290, AT2G35050, AT2G39110, AT2G40560, AT2G40580, AT2G40860, AT2G41910, AT2G41920, AT2G41930, AT2G42550, AT2G42960, AT2G43690, AT2G43700, AT2G45590, AT3G01085, AT3G05050, AT3G06630, AT3G07070, AT3G07700, AT3G08870, AT3G09010, AT3G12000, AT3G14840, AT3G17350,
AT3G17750, AT3G19100, AT3G19300, AT3G20530, AT3G24240, AT3G24715, AT3G24790, AT3G25840, AT3G26700, AT3G44610, AT3G45330, AT3G45390, AT3G45420, AT3G45430, AT3G45440, AT3G45790, AT3G45920, AT3G46140, AT3G46160, AT3G46355, AT3G46410, AT3G46760, AT3G46920, AT3G46930, AT3G47580,
AT3G49370, AT3G51270, AT3G51990, AT3G53380, AT3G53810, AT3G55550, AT3G56370, AT3G56760, AT3G57700, AT3G57730, AT3G57740, AT3G57770, AT3G58640, AT3G58690, AT3G59730, AT3G59740, AT3G59750, AT4G01330, AT4G02010, AT4G02410, AT4G02420, AT4G04960, AT4G08850, AT4G10390, AT4G11373,
AT4G11845, AT4G13190, AT4G14350, AT4G14480, AT4G18250, AT4G22940, AT4G23050, AT4G25390, AT4G26540, AT4G28350, AT4G28650, AT4G29050, AT4G31100, AT4G31110, AT4G31170, AT4G31230, AT4G32000, AT4G33080, AT4G34500, AT4G35030, AT4G36180, AT5G01850, AT5G01950, AT5G03140, AT5G06740,
AT5G10290, AT5G10530, AT5G11020, AT5G11850, AT5G12000, AT5G12090, AT5G18500, AT5G18610, AT5G20050, AT5G22840, AT5G23170, AT5G25930, AT5G26110, AT5G26150, AT5G27510, AT5G27790, AT5G35380, AT5G35960, AT5G37450, AT5G37790, AT5G38240, AT5G38250, AT5G38260, AT5G40540, AT5G42120,
AT5G42440, AT5G44290, AT5G45430, AT5G45780, AT5G45840, AT5G48940, AT5G49760, AT5G49770, AT5G49780, AT5G50180, AT5G51770, AT5G55830, AT5G56040, AT5G56890, AT5G57035, AT5G57610, AT5G57670, AT5G59260, AT5G59270, AT5G60270, AT5G60280, AT5G60310, AT5G60320, AT5G62710, AT5G63710,
AT5G63930, AT5G63940, AT5G65240, AT5G66710, ATH13, ATM, ATMRK1, ATN1, AUR2, AUR3, BAM2, BAM3, BRL1, BRL2, BRL3, BSK1, BSK10, BSK11, BSK2, BSK3, BSK4, BSK5, BSK6, BSK7, BSK8,
BSK9, CCR1, CCR2, CCR3, CCR4, CDG1, CDL1, CDPK19, CDPK9, CPK14, CPK15, CPK16, CPK18, CPK19, CPK2, CPK20, CPK21, CPK22, CPK23, CPK24, CPK25, CPK26, CPK27, CPK29, CPK30,
CPK31, CPK32, CPK33, CPK34, CPK4, CPK5, CPK7, CPK9, CR4, CRCK3, CRK, CRK1, CRLK2, EDR1, EFR, ERL1, ERL2, FER, FLS2, FU, GCN2, GHR1, GPK1, GSO1, GSO2,
HAE, Haspin, HSL1, HSL2, IKU2, KEG, LECRKA4.1, LECRKA4.2, LECRKA4.3, LRR XI-23, LYK4, MAPKKK13, MAPKKK15, MAPKKK19, MAPKKK21, MEE62, MOL1, MRH1, MRLK, NCRK, NIK1, NIK2, PEPR1, PEPR2, PERK10,
PERK11, PERK12, PERK13, PERK14, PERK15, PERK2, PERK3, PERK4, PERK6, PERK7, PERK8, PERK9, PK3, PR5K, PXY, RBK1, RBK2, RFO1, RKF3, RP1, RP2, RPK2, SERK1, SERK2, SERK4,
SERK5, SNC4, WAKL1, WAKL10, WAKL3, WAKL4, WAKL5, WAKL6

Genes annotated directly: enables, IEA; ISS; IBA (28):
- AT1G61500 (S-locus lectin protein kinase family protein)
- AT1G11280 (S-locus lectin protein kinase family protein)
- AT4G11900 (S-locus lectin protein kinase family protein)
- CES101 (lectin protein kinase family protein)
- AT4G03230 (G-type lectin S-receptor-like Serine/Threonine-kinase)
- AT1G11410 (S-locus lectin protein kinase family protein)
- AT1G11300 (G-type lectin S-receptor-like Serine/Threonine-kinase)
- MAPKKK7 (mitogen-activated protein kinase kinase kinase 7)
- MAPKKK6 (mitogen-activated protein kinase kinase kinase 6)
- AT1G61430 (S-locus lectin protein kinase family protein)
- AT4G27300 (S-locus lectin protein kinase family protein)
- AT1G11330 (S-locus lectin protein kinase family protein)
- AT1G61490 (S-locus lectin protein kinase family protein)
- B120 (S-locus lectin protein kinase family protein)
- AT1G61610 (S-locus lectin protein kinase family protein)
- AT1G67520 (lectin protein kinase family protein)
- AT1G61400 (S-locus lectin protein kinase family protein)
- AT1G11303 (G-type lectin S-receptor-like Serine/Threonine-kinase)
- AT1G61390 (S-locus lectin protein kinase family protein)
- AT1G61370 (S-locus lectin protein kinase family protein)
- AT1G61440 (S-locus lectin protein kinase family protein)
- AT1G61550 (S-locus lectin protein kinase family protein)
- AT1G61480 (S-locus lectin protein kinase family protein)
- AT4G27290 (S-locus lectin protein kinase family protein)
- AT1G61420 (S-locus lectin protein kinase family protein)
- AT1G61360 (S-locus lectin protein kinase family protein)
- AT1G11340 (G-type lectin S-receptor-like Serine/Threonine-kinase)
- AT1G61460 (G-type lectin S-receptor-like Serine/Threonine-kinase)

Genes annotated directly: enables, IEA; ISS (9):
- AT1G34300 (lectin protein kinase family protein)
- AT2G19130 (S-locus lectin protein kinase family protein)
- AT2G41890 (curculin-like (mannose-binding) lectin family protein / PAN domain-containing protein)
- AT5G24080 (Protein kinase superfamily protein)
- AT5G35370 (S-locus lectin protein kinase family protein)
- PSEUDOSRKA (miscRNA)
- RLK1 (receptor-like protein kinase 1)
- RLK4 (receptor-like protein kinase 4)
- SD2-5 (S-domain-2 5)

Shown not to apply (1):
- AT2G20495 (Serine/Threonine-kinase): enables, IBA

Further genes annotated to more specific terms (26):
AT1G09600, AT2G20050, AT2G29220, AT2G29250, AT3G55650, AT3G55810, cdc2cAt, CDKC2, CDKC;1, CDKD1;1, CDKD1;3, CDKE;1, CDT1A, CDT1B, IBS1, MAP3KA, MAPKKK20, MAPKKK9, MEKK3, MKK3, NIP5;1, NP2, ORG1, PDK, PEPKR2,
YDA
